Bortezomib D-mannitol
Homo sapiens, Probes & Drugs

Targets (38):
- ADRM1 (ADRM1 26S proteasome ubiquitin receptor): inhibitor; drug target
- PSMA1 (proteasome 20S subunit alpha 1): inhibitor; drug target
- PSMA2 (proteasome 20S subunit alpha 2): inhibitor; drug target
- PSMA3 (proteasome 20S subunit alpha 3): inhibitor; drug target
- PSMA4 (proteasome 20S subunit alpha 4): inhibitor; drug target
- PSMA5 (proteasome 20S subunit alpha 5): inhibitor; drug target
- PSMA6 (proteasome 20S subunit alpha 6): inhibitor; drug target
- PSMA7 (proteasome 20S subunit alpha 7): inhibitor; drug target
- PSMA8 (proteasome 20S subunit alpha 8): inhibitor; drug target
- PSMB1 (proteasome 20S subunit beta 1): inhibitor; drug target
- PSMB10 (proteasome 20S subunit beta 10): inhibitor; drug target
- PSMB11 (proteasome subunit beta 11): inhibitor; drug target
- PSMB2 (proteasome 20S subunit beta 2): inhibitor; drug target
- PSMB3 (proteasome 20S subunit beta 3): inhibitor; drug target
- PSMB4 (proteasome 20S subunit beta 4): inhibitor; drug target
- PSMB5 (proteasome 20S subunit beta 5): inhibitor; drug target
- PSMB6 (proteasome 20S subunit beta 6): inhibitor; drug target
- PSMB7 (proteasome 20S subunit beta 7): inhibitor; drug target
- PSMB8 (proteasome 20S subunit beta 8): inhibitor; drug target
- PSMB9 (proteasome 20S subunit beta 9): inhibitor; drug target
- PSMC1 (proteasome 26S subunit, ATPase 1): inhibitor; drug target
- PSMC2 (proteasome 26S subunit, ATPase 2): inhibitor; drug target
- PSMC3 (proteasome 26S subunit, ATPase 3): inhibitor; drug target
- PSMC4 (proteasome 26S subunit, ATPase 4): inhibitor; drug target
- PSMC5 (proteasome 26S subunit, ATPase 5): inhibitor; drug target
- PSMC6 (proteasome 26S subunit, ATPase 6): inhibitor; drug target
- PSMD1 (proteasome 26S subunit, non-ATPase 1): inhibitor; drug target
- PSMD11 (proteasome 26S subunit, non-ATPase 11): inhibitor; drug target
- PSMD12 (proteasome 26S subunit, non-ATPase 12): inhibitor; drug target
- PSMD13 (proteasome 26S subunit, non-ATPase 13): inhibitor; drug target
- PSMD14 (proteasome 26S subunit, non-ATPase 14): inhibitor; drug target
- PSMD2 (proteasome 26S subunit ubiquitin receptor, non-ATPase 2): inhibitor; drug target
- PSMD3 (proteasome 26S subunit, non-ATPase 3): inhibitor; drug target
- PSMD4 (proteasome 26S subunit ubiquitin receptor, non-ATPase 4): inhibitor; drug target
- PSMD6 (proteasome 26S subunit, non-ATPase 6): inhibitor; drug target
- PSMD7 (proteasome 26S subunit, non-ATPase 7): inhibitor; drug target
- PSMD8 (proteasome 26S subunit, non-ATPase 8): inhibitor; drug target
- SEM1 (SEM1 26S proteasome subunit): inhibitor; drug target
